Organism: Homo sapiens
Source: Harmonizome dataset Pathway Commons Protein-Protein Interactions
Set type: interacting protein
Association: protein-protein associations from low-throughput or high-throughput protein-protein interaction data
Measurement: association by data aggregation

Genes (182):
ACTB, AHSG, ALB, ALDOA, ANAPC2, ANGPT2, ANKAR, ANXA2, ASPH, ATP1A1, ATP5F1A, ATP6V1G2, BACE1, BOLA2, BPNT1, CAB39, CALB1, CALCOCO2, CALM1, CALU, CDIPT, CEP290, CKB, CKM, CKMT1A,
CNTNAP2, CPLX1, CRISPLD2, CUL1, CUL7, DCD, DDAH1, DNAJA1, DNM1, DPYSL2, DRC4, DSG1, DSP, DTD1, DYNLL1, ECH1, ECPAS, EEF1A1, EIF5A, EMD, ENO3, ERC2, EXOC1, EXOC4, FAR1,
FH, FLG2, FLNA, FLNC, FSCN1, FYCO1, GAPDH, GDI1, GDI2, GEMIN2, GEMIN4, GJB2, GNAI1, GPC4, GRB10, GSTM1, GUK1, HADHA, HADHB, HBA2, HIRIP3, HNRNPA2B1, HNRNPF, HRNR, HSP90AA1,
HSPA5, HSPA6, HSPA8, HSPA9, HSPB1, IGHG1, IQCB1, IQGAP3, ITGA11, ITGB1, LDHAL6A, LOX, LPCAT2, LTN1, MAG, MAP1B, MAPRE1, MDH1, MGMT, MRPL16, MSR1, MYH9, MYO1C, NAP1L1, NEFM,
NUDT3, NUP188, OXCT1, PAFAH1B1, PCP4, PCP4L1, PEA15, PEBP1, PFDN2, PGAM1, PGD, PGK1, PPP3R1, PRDX1, PRKDC, PSMA1, PSMA2, PSMA3, PSMA4, PSMA5, PSMA6, PSMA7, PSMB1, PSMB2, PSMB3,
PSMB5, PSMB6, PSMB7, PTPN11, QDPR, RAB14, RAB1A, RAB35, RAB3C, RBX1, RCN2, RNH1, RRBP1, SEC16A, SERPINH1, SGPL1, SH3BGRL2, SKP1, SLC25A3, SLC5A3, SMN2, SPATA24, SQOR, STUB1, STXBP1,
SVOPL, SYN2, THBS1, TOR1A, TPI1, TRIM21, TUBA1A, TUBA1B, TUBA1C, TUBA4A, TUBA4B, TUBB, TUBB2A, TUBB3, TUBB4B, TUBB6, TUBB8, TWF2, UBE2D1, UBE2D2, UBE2D3, UBE2E1, UBE2K, UBE2L3, UBE2V1,
UBE3B, UCHL1, VAMP2, VCP, XPOT, YBX1, YWHAB

Gene list: FBXO2
F-box protein 2. This gene encodes a member of the F-box protein family which is characterized by an approximately 40 amino acid motif, the F-box. The F-box proteins constitute one of the four subunits of the ubiquitin protein ligase complex called SCFs (SKP1-cullin-F-box), which function in phosphorylation-dependent ubiquitination. The F-box proteins are divided into 3 classes: Fbws containing WD-40 domains, Fbls containing leucine-rich repeats, and Fbxs containing either different protein-protein interaction modules or no recognizable motifs. The protein encoded by this gene belongs to the Fbxs class. This protein is highly similar to the rat NFB42 (neural F Box 42 kDa) protein which is enriched in the nervous system and may play a role in maintaining neurons in a postmitotic state. [provided by RefSeq, Jul 2008] (NCBI Entrez Gene Database, 26232)
Link: http://www.ncbi.nlm.nih.gov/gene/26232
